Gene set: LINC01445
Species: Homo sapiens
Database: Enrichr library lncHUB lncRNA Co-Expression
Set type: genes whose expression correlates most with the named gene across public RNA-seq samples
Resource: https://amp.pharm.mssm.edu/lnchub/

Genes (100):
- KLHL4 (kelch like family member 4)
- SLC35F4 (solute carrier family 35 member F4)
- ITM2C (integral membrane protein 2C)
- B3GALT1 (beta-1,3-galactosyltransferase 1)
- CHI3L1 (chitinase 3 like 1)
- GDF1 (growth differentiation factor 1)
- ZIC1 (Zic family zinc finger 1)
- PON2 (paraoxonase 2)
- CNN3 (calponin 3)
- RNF180 (ring finger protein 180)
- ERI1 (exoribonuclease 1)
- LMO2 (LIM domain only 2)
- CRB2 (crumbs cell polarity complex component 2)
- SCRN1 (secernin 1)
- PDGFA (platelet derived growth factor subunit A)
- EPCIP (exosomal polycystin 1 interacting protein)
- RGS6 (regulator of G protein signaling 6)
- EGFR (epidermal growth factor receptor)
- RFX4 (regulatory factor X4)
- CDK14 (cyclin dependent kinase 14)
- LRRC4B (leucine rich repeat containing 4B)
- JAM3 (junctional adhesion molecule 3)
- TREM2 (triggering receptor expressed on myeloid cells 2)
- MCUB (mitochondrial calcium uniporter dominant negative subunit beta)
- CRCP (CGRP receptor component)
- C9orf50 (chromosome 9 open reading frame 50)
- NAMPT (nicotinamide phosphoribosyltransferase)
- MT3 (metallothionein 3)
- UBE2D4 (ubiquitin conjugating enzyme E2 D4)
- ZNF736 (zinc finger protein 736)
- TAX1BP1 (Tax1 binding protein 1)
- LRRN3 (leucine rich repeat neuronal 3)
- IGDCC4 (immunoglobulin superfamily DCC subclass member 4)
- SCHIP1 (schwannomin interacting protein 1)
- CLIP2 (CAP-Gly domain containing linker protein 2)
- NDP (norrin cystine knot growth factor NDP)
- IQCJ-SCHIP1 (IQCJ-SCHIP1 readthrough)
- NLGN4X (neuroligin 4 X-linked)
- FAM131B (family with sequence similarity 131 member B)
- SBDS (SBDS ribosome maturation factor)
- DBX2 (developing brain homeobox 2)
- PSRC1 (proline and serine rich coiled-coil 1)
- PTPRZ1 (protein tyrosine phosphatase receptor type Z1)
- PCDHGA5 (protocadherin gamma subfamily A, 5)
- VSTM2A (V-set and transmembrane domain containing 2A)
- SMAD1 (SMAD family member 1)
- INKA2 (inka box actin regulator 2)
- SPP1 (secreted phosphoprotein 1)
- LFNG (LFNG O-fucosylpeptide 3-beta-N-acetylglucosaminyltransferase)
- TMIGD3 (transmembrane and immunoglobulin domain containing 3)
- ZNF853 (zinc finger protein 853)
- TMT1B (thiol methyltransferase 1B)
- DRAXIN (dorsal inhibitory axon guidance protein)
- FERD3L (Fer3 like bHLH transcription factor)
- ZNF680 (zinc finger protein 680)
- PEX12 (peroxisomal biogenesis factor 12)
- NRCAM (neuronal cell adhesion molecule)
- NEK6 (NIMA related kinase 6)
- DMRTA2 (DMRT like family A2)
- METRN (meteorin, glial cell differentiation regulator)
- SPRY2 (sprouty RTK signaling antagonist 2)
- HRH1 (histamine receptor H1)
- SPATA6 (spermatogenesis associated 6)
- CREB5 (cAMP responsive element binding protein 5)
- ADORA3 (adenosine A3 receptor)
- KCNF1 (potassium voltage-gated channel modifier subfamily F member 1)
- BRD3OS (BRD3 opposite strand)
- SRI (sorcin)
- MLC1 (modulator of VRAC current 1)
- BATF3 (basic leucine zipper ATF-like transcription factor 3)
- CRY1 (cryptochrome circadian regulator 1)
- FJX1 (four-jointed box kinase 1)
- KCNIP1 (potassium voltage-gated channel interacting protein 1)
- DENND2A (DENN domain containing 2A)
- GNA12 (G protein subunit alpha 12)
- SLC6A9 (solute carrier family 6 member 9)
- SEPTIN7 (septin 7)
- ATP1B2 (ATPase Na+/K+ transporting subunit beta 2)
- ENOPH1 (enolase-phosphatase 1)
- FAM181A (family with sequence similarity 181 member A)
- FAM20C (FAM20C golgi associated secretory pathway kinase)
- NIM1K (NIM1 serine/threonine protein kinase)
- DPY19L1 (dpy-19 like C-mannosyltransferase 1)
- CERS1 (ceramide synthase 1)
- DPF3 (double PHD fingers 3)
- TCAF2C (TRPM8 channel associated factor 2C)
- KLHL7 (kelch like family member 7)
- ADORA1 (adenosine A1 receptor)
- TPST1 (tyrosylprotein sulfotransferase 1)
- FOXG1 (forkhead box G1)
- SDC3 (syndecan 3)
- CAMK2D (calcium/calmodulin dependent protein kinase II delta)
- PTN (pleiotrophin)
- RGMA (repulsive guidance molecule BMP co-receptor a)
- GFAP (glial fibrillary acidic protein)
- CNIH3 (cornichon family AMPA receptor auxiliary protein 3)
- NRN1 (neuritin 1)
- WSCD1 (WSC domain sialate O sulfotransferase 1)
- GAP43 (growth associated protein 43)
- JAM2 (junctional adhesion molecule 2)
